alimentary canal
Homo sapiens, TISSUES (Jensen lab), knowledge channel; confidence from 1 to 5

The mucous membrane-lined tube of the digestive system through which food passes, in which digestion takes place, and from which wastes are eliminated. It extends from the mouth to the anus and includes the pharynx, esophagus, stomach, and intestines.

Identifier: BTO:0000058
Parent terms: is a viscus
Child terms with annotated genes: gastrointestinal tract (1925); esophagus (65); pharynx (4)
Aspect: BrendaTissueOBO

Genes annotated directly: confidence 4, UniProtKB-RC (1982):
ANPEP, BTBD10, PGGHG, RNF186, PDSS1, VSIG1, OGT, C2orf42, CDCA7, ASS1, ATP5F1B, LMO2, SLC10A2, LSR, ANKZF1, LNPK, PSMD14, AACS, TMEFF2, NUP85, C19orf12, KCNK15, YAP1, ATG16L2, STT3A,
IARS1, ZNF616, RAN, LNX2, C14orf119, TMEM267, CLEC7A, RPL5, CEACAM7, SIRT7, DBR1, SNX3, SCEL, MAFF, CHP2, MTG2, KRT20, SLC9A2, MAP1B, CENPU, SS18L1, SNTN, ABCF2, SCNN1A, H2AC13,
PLS1, PLD3, ZNF576, HERPUD2, ENTPD3, FBXO22, FH, TRPV4, UCHL1, EGLN3, ZNF483, KANSL3, SEPTIN2, LGALS1, CERS5, ACTR8, YIF1B, ITGA9, C1orf210, NEMF, PMPCA, IDH1, ZNF212, ACTRT3, GRAMD2B,
CLIP1, REG4, COQ10A, GATAD2A, HTR2B, ATP4B, UNC45A, HRH2, SLC22A23, TRPV5, CHST5, NAALADL1, DIABLO, SLC23A1, HNRNPH1, C17orf78, GOLGA4, TRMT1, AHSA2P, FGFR4, DOK3, PRKAA1, SMPDL3B, TNRC6A, SERF2,
N4BP2L2, GAPDH, RPS19, LMLN, HCK, CRABP2, BCLAF3, MPST, HMOX2, PTPN12, NAGK, CENPW, CDKN2AIP, ANXA2, NEK3, FUBP1, NR1H4, MYOM3, GPBP1L1, CPPED1, RNF111, APTX, ZNF780A, MT1M, TMEM106B,
PODN, MOCS2, AKAP7, DMRT3, TMEM183A, TYW1, SLPI, DNHD1, H2BC14, PLOD2, GALNT14, HLA-DRB5, PRSS8, PPA1, MGAM, NTN4, SLC13A1, RNASET2, TM2D3, AGR2, ZNF579, PRICKLE3, RPS2, STARD3NL, GSDMB,
EDN2, TYW2, HNRNPL, CCNB1IP1, CYTL1, TMEM125, CXCR4, ADH1B, CALM2, DDAH1, SLC22A4, CLCA1, KLC3, OVCA2, TARDBP, CD177, TMTC3, RHOA, ST7L, MYH11, MELK, DMAP1, UBE2N, ZNF438, PYY,
ARSB, TNFRSF10B, CLINT1, ZG16, AHCYL2, SLC5A6, NLRP3, SLC22A11, MTRFR, TRNAU1AP, MLNR, EIF4E, FSTL4, BCAS3, GDE1, NOB1, RNF185, ADIPOR2, VRK2, CTDP1, PLA2G5, INA, A1CF, SMTN, TMX1,
TADA2B, UBE2E1, TCF19, SPIB, AQP2, UPP1, CACNA1C, MAMDC2, UTP6, ODC1, RARG, ARHGAP9, CD79B, SEMA4B, SLC9A3, IL32, FAM161A, CYBRD1, CMAS, OTUB1, MPPED2, GLP2R, CACNB2, SLC17A4, SOD2,
MAIP1, PRRC2C, AASDHPPT, PPP1R15B, TCF7L2, RUVBL2, TCTN1, MTIF3, TMOD2, CHST15, OGFOD2, AKNAD1, CLEC2B, NIPSNAP1, LPXN, ENO2, NUCKS1, RGN, RIPOR1, SERPINB5, STAP2, KRT8, PEX26, TMBIM1, SLC26A6,
FGF19, ETFDH, TDG, PSEN2, SLC38A6, DDX19A, BTNL8, SH3BP5L, APOB, PLEKHA3, ARHGEF38, RHOJ, PPP4R3A, SLC35A2, EGF, FBXW5, C3orf52, CNDP2, SNCG, ZC4H2, ARMC1, FANCC, KERA, MISP, LGALS12,
SOD1, RELT, H3C10, OGG1, SERPINA4, MAP3K10, CIMAP1D, TMIGD1, MARS1, PRSS1, TXN, NMNAT3, ESRP1, POF1B, MFN1, ARL3, RASSF6, GAREM1, GSDMA, CNTLN, DUSP3, GTF3C6, SUGP2, CD82, ZNF821,
Q86TU3_HUMAN, TMCO4, FBP2, KATNBL1, MIOX, SMG8, APOA1, VSIG2, CARD6, ACOX2, RPL26, LGALS9C, GTF3C2, CAPRIN1, CHGA, FHOD3, SLC5A12, DEAF1, NDUFA9, PGM2, AHNAK2, FAM114A1, FAM13A, TP53RK, TOMM40,
SLC26A3, NOSTRIN, MSTN, ADCK5, GKN1, PHETA2, PRPF4, SLC15A1, HMGN3, NUFIP1, GRB2, GSTP1, CFB, NIPSNAP2, DHRSX, B3GNT6, PIF1, ASAP3, NEUROG3, CBX3, AKAP9, ATP8B4, A8K9N1_HUMAN, SRPRB, SDC4,
RERGL, SPINT2, TMEM214, MICAL1, CTSL, TM4SF4, COPA, ESD, SGO2, UNC5CL, TMEM187, TRAPPC3, TUBA1C, SERPINB4, ETS2, RAB1A, GABARAPL1, TMX3, ERAL1, DPH2, RBKS, AKR1B1, CRYM, CHN2, CNNM2,
MRPS7, HNRNPA2B1, UBXN1, SLC47A1, CTNNAL1, FOLH1, TAGLN3, GSTM2, CLEC18C, RUVBL1, ARPC2, IL12RB1, UBXN11, ARL6IP1, LAMB1, TRAPPC11, CCKBR, OTUD5, PAX9, CRADD, LRRCC1, CXCR3, GFM2, FAM3D, ACTR1A,
ANKRD9, SI, PRR15, GUF1, COTL1, HPSE, MMP7, HDAC7, EIF4EBP1, NKX2-3, MEP1A, AFTPH, HDAC11, SPAG16, TFB2M, CYP4A11, DDX21, AKR1E2, CNPPD1, STK17A, LMNA, SIGIRR, NDUFS1, ATPSCKMT, IL37,
RANBP3, SP1, ADGRL3, MYCT1, CKB, PIGO, ZCCHC8, STXBP6, NME1, MUC2, SNX7, PARD3B, NAGS, AIDA, DPP3, CIAO1, CERS6, THUMPD2, RPS29, MTTP, SLC25A39, ISG15, RIT1, IL36A, CMPK1,
CDK5RAP1, ACTR3B, ADAMTS5, ACY3, ZNF552, SLC35B2, BLCAP, PIGR, URM1, AK1, PHKA2, CIDEB, HSP90AA1, XRN1, PPIL4, ZBTB20, SRSF9, AKR7A3, IDH2, MDH1, MED4, C9IZ59_HUMAN, TMEM45B, INPP1, TNIP1,
ABCB6, POLR1D, ANXA9, SPRTN, REC8, WDR44, HSD17B11, CRYAA, ZNF280C, SLC30A5, GAPVD1, SLFN13, SRSF5, HELQ, DNAJA3, RPS5, ESYT3, ZNF3, DEFA6, RAB3IL1, FOXO3, PLAAT3, CHCHD5, SMAP2, CAMKMT,
SLC30A9, SLC35H1, SPG7, SPG11, FUT5, DCAF10, DHX32, AQP3, SH3RF2, CD164, ACSL4, CRIPAK, DPP4, CPE, HTR3B, CCM2L, ZDHHC7, TAF2, SLC51A, MTHFD2, P4HA3, NMUR2, OXCT1, FAM222B, CAPZA1,
ASPN, GGNBP2, MLX, SHQ1, GOT2, CCL7, SLC36A1, ACTG1, ASB2, TP73, SLC38A12, MYO1A, NME4, PLK2, TGFA, MYLK, SPCS3, PPP1R14D, ACP1, FAM151A, SLC35D2, KLHL24, CCT6A, ZNF529, DNAJB2,
CENPQ, VPS52, RAB11FIP1, ADAP1, SIDT1, FLVCR1, ARHGEF10L, CHST12, NAA50, DIO3, TPST2, PTGDR, LRRC19, ZDHHC14, SLC44A2, LZIC, SOX15, TRAF2, NDFIP1, TSPAN8, SLC25A40, GHRL, VPS8, CD320, AK4,
TFF1, PLA2G4F, CDK10, DERL1, TMEM184C, CHN1, FIG4, IL1RN, MLLT6, IMMT, MMP10, SLC28A2, PIGG, GHDC, STARD3, PIM3, KYAT3, HEPH, MBTD1, LIPH, SP110, SLC41A3, PRDM10, KCTD9, EPRS1,
SLC17A5, TTR, EFCAB7, FABP2, STX3, LONRF3, CNTD1, HHLA2, CSTPP1, SLC19A1, SCNM1, DKFZP686D09174.1-001, HSD3B7, ADTRP, SLC25A16, E7EQL1_HUMAN, WDR77, ATP6V0D2, TENT5A, CSGALNACT2, SPDEF, ATP10B, BCAP31, KLK6, PITPNA,
DEPTOR, TRAPPC5, ACTB, SLC2A3, GTF2F1, ACAT2, GAST, TRMT2A, CAMKK2, DGCR6L, ATRIP, VIRMA, DPEP1, PSTK, FTSJ3, ICOSLG, USH1C, TOR4A, PGAM1, ZNF496, DHDH, DHX37, COASY, XDH, PLOD3,
SDR9C7, GLRX2, CREB3L3, PHF20L1, GDI1, RNF19A, WDR55, ABCA9, ELP6, CADM2, FLVCR2, GAA, ENO1, TMEM205, H2AC17, PAPSS2, FDX2, BRAT1, THNSL2, TASP1, SPDL1, TINAGL1, HKDC1, CA7, SLC39A14,
SART1, REN, TLE1, ST7, HAUS7, YWHAG, ITPKB, AFP, NRF1, ATP8B1, ASB7, DNASE1, ERCC6L, DNAJB5, DEPP1, POLR2J, CREB3L1, CYP2B6, DMBT1, CLU, PTPRR, DIDO1, ABHD17A, PHF23, CTSZ,
TUT1, BTBD2, PMS2, PLCD3, TMEM35A, TADA3, PTPN4, NKAIN3, NPRL2, NLRX1, CD79A, ZNF644, PICK1, FERMT1, GGT5, CCDC88C, RBP1, ASMTL, DENND1C, ACTR1B, PGAP3, PSMC3, KIF24, LEFTY1, INPP5B,
MBLAC2, CNOT8, PAFAH1B2, ASIC5, DNMT3B, DNAAF2, RAB25, MED1, MARCHF1, IDH3A, SLC22A7, TET3, SLC14A1, H3C6, TGFB1, CADPS2, NPTN, BORA, HIBCH, SPATA20, CLCNKA, STUB1, SPON2, BTN2A1, CAT,
HSPA4, SOX10, ADGRF1, JCHAIN, TACR2, HPS3, STIP1, BATF2, MTARC2, GALE, PPWD1, ANKRD10, FBXO30, SNX16, KHNYN, ATP2B1, BSPRY, NMRK1, TMEM80, FABP1, FEM1C, PPP2R1A, FCGBP, DYNC1I2, MFF,
OAS1, C1orf116, PGA3, INSC, LYZ, H1-0, RETREG1, METAP2, ATP8B2, AHCYL1, KITLG, EIF4ENIF1, HNRNPC, TRPM7, BAIAP2, SUMF1, RACK1, CHPF, FOXRED2, FAU, PARN, STMN1, MPZL3, SPATA7, FBXL20,
IMPDH2, HOXD9, ERC1, VPS45, SMR3B, MYO15B, DNAJB12, MEPCE, SERPINB1, FSCN1, TJP3, TMEM223, HTR4, ATL2, PDXP, GLB1, PPP1R21, TBC1D23, NAA35, SLC23A3, CLDN7, MDM2, HADHB, TFF2, LIPF,
TMED10, CZIB, SMS, LRRC49, GRM8, SLC2A4, LGALS2, CENPN, TCEAL3, CLPTM1L, ARHGEF17, CEP89, PGLYRP4, TUFM, MAP3K9, MT1X, JDP2, CDX2, EIF3I, IFIT1, LGALS9B, DENND3, ODAPH, NSMF, CSNK1G2,
GDA, INSL5, RBM28, ZSWIM1, SLC39A3, SMC6, YTHDF1, SUSD2, OSBPL5, LGALS4, RALGPS1, TMEM54, TP53I13, CDC23, TCEANC, KCNJ13, PA2G4, SLU7, DPYSL2, PSMC2, USP34, TBC1D22A, BLTP1, B3GNT3, ARL14,
PCBP1, SCAPER, ERLIN2, EGLN1, LAT, SPINK7, THOC7, ENDOV, RNF38, EMC3, GANC, UCK1, CAPN9, NBN, KRTCAP2, ZNF561, PLEKHA1, CACNB3, ASB8, ZFAND1, HDAC8, PQBP1, ACTG2, FAH, TSEN2,
TUBB2B, TXNDC12, HPGD, H3C12, SNTA1, SURF1, TXNL1, NOX1, NOXA1, APPL2, AP3B2, AGTRAP, COG4, PFDN1, TSEN15, ACBD4, AMT, FAM50A, KCMF1, EXOSC2, TM9SF2, CDK18, SOAT2, AURKA, STEAP3,
DDX55, ATG16L1, ZNF250, DNAJC19, FNTA, USP40, NRIP2, SEPTIN5, ATF7, DHRS9, CHMP4C, ISOC2, MOB2, MECP2, APOA4, SCFD2, NELL2, RSRC2, EPS8L3, SLC22A6, HOXB5, GALNT9, ST6GALNAC6, SMIM3, HFE,
PLA2G2A, CALML4, GON4L, NQO1, AKR1A1, HOXD10, AHI1, CDC40, SETD2, ZFP64, TPI1, TFF3, LCN2, SLC5A4, DLX2, BRD3, RPL21, SHROOM3, NEK2, ARID5B, GREM1, EZR, MDM4, NTRK1, QPCTL,
WDFY3, FHIT, WDR13, ZFP2, VPS35, BARX2, ZNF33B, HOXA9, PATZ1, CYP3A5, FOXA3, VDAC2, PCMT1, SLC28A1, FABP7, HSPG2, HACD4, TUBA1A, PLA2G15, YWHAE, WDR33, ANKEF1, H3BN98_HUMAN, TUBB3, SH3D19,
MARS2, ZNF781, SDCBP, EIF5A, TF, LGALS3BP, GEMIN8, BIVM, PDCD6, TLCD3A, ACTN1, B3GNT1, LYPLA2, CD58, TIGD6, PKM, TAF1B, SLC29A1, MYL6, MRAP2, CASC3, RPL3, TRPM6, KIAA1191, CYB5D2,
NCBP3, GKN2, ZNF507, STOML1, RHEBL1, TMEM248, HSD17B2, SRSF6, TMEM252, PARP12, PGA5, ACADL, CLCA4, ECH1, APOBEC1, EXOC3L1, UGT1A10, BLVRB, MOCS1, MS4A10, TUBB2A, DSN1, ANGPT1, SERPINA1, CALCOCO2,
ZNF524, TRMT2B, KLC4, EEF1AKMT3, LYG1, ZNF195, TPM4, CDC42EP4, FABP6, SLC66A1, CLMN, IGFLR1, NBL1, LDHB, NUP37, TDP2, ZNF586, CCDC97, C6orf89, EEF1A2, NABP1, TMEM86A, STK33, SCAP, TERF2IP,
TPM2, FKBP8, LRG1, SLC12A2, BCO1, PITPNM1, SLC61A1, ZNF562, SAE1, GFM1, SMUG1, CLTRN, GLMP, CARF, WDR1, H3C1, ATP5F1A, KIF21A, KAZALD1, PCNX2, MED18, MRPL11, SLC27A2, LIAT1, THAP1,
NUP62CL, ITPA, P4HB, NRG1, ADH6, DHRS11, ZNF555, DROSHA, CALML3, CCKAR, SLC1A5, FUZ, NXPE4, RELA, BCHE, TMPRSS4, TMEM134, REL, FUT3, BOLA3, PHOSPHO1, ZUP1, PSMA7, SGIP1, DOCK2,
PYCARD, CYP4F12, TCEA3, WSCD1, ABLIM3, WBP1L, IFI27L1, EXOC3-AS1, THOC5, HPDL, NOP14, PEX6, J3KTN4_HUMAN, A8K854_HUMAN, VPS33A, HLA-DRB1, MUC12, ANKRD49, FAM111A, CASD1, SMARCC2, BPGM, CFD, PHF5A, TBCD,
PKP3, ALDOA, FTL, PRPF6, HSDL2, TMEM260, LPCAT4, DVL2, CDCA4, ELOC, ITLN1, KRT18, EFHC2, CDX1, TUBD1, PNPLA7, MDP1, TMPRSS15, STRAP, PROC, LEO1, NOP16, GPR107, TMEM39A, POU2AF3,
ITLN2, GOLIM4, TTI2, SMYD2, GLB1L2, KRTAP13-3, GDAP2, TNPO3, GIN1, NPHS2, CAPZB, CCHCR1, HLX, P3H1, CASP5, PLEKHB1, PUDP, H3C2, ATIC, MRPS12, TRIT1, TSPAN1, HBG1, CCDC22, EFNA3,
HBG2, SRI, RASAL3, C2CD4A, MYH14, ECHS1, CTSC, SLC16A9, PCDH18, ANAPC5, INTS11, PTTG1IP, ANAPC1, RHCG, GPATCH4, MRM1, INO80B, TRMO, GLO1, NIPA2, CLDN2, EXOC3, ZNF655, AGRN, CD151,
ALDH1A1, URGCP, CDHR3, SLC39A5, SBF2, ESYT2, DUS2, MUC5AC, PSMB3, DUS1L, ALB, CAPZA2, SLC6A18, CBR4, DDX51, ZNF217, GALNT11, TAC1, CGNL1, ZNF385B, ARSD, CHRNA7, ATF7IP2, HABP2, PEBP1,
CHCHD1, CACHD1, SLC47A2, MTERF1, GATD3, TTC3, SLC29A3, RNF20, ZNF564, FBXL19, VIM, ROBO4, HNF1B, ZSCAN9, GOSR2, PLEKHB2, DOCK10, DCDC2, TSPAN3, B3GALT5, NOP2, RIMS1, ATXN7, ASCC2, KIF16B,
HOXB7, ARHGEF10, CD59, ATF7IP, PLAGL1, PPIA, IL17RE, SERBP1, ARMCX4, WNT11, SNAP47, ARFGEF3, GUSB, H2AC11, PID1, WDR83OS, SLC22A2, STARD5, ACTR6, SAMD9, UQCRC2, RNF167, EDEM2, CNOT11, AMDHD1,
ACTR3, MGME1, PGC, PECR, TMEM143, HSPD1, UBA1, TSC22D1, VSIG10, CRMP1, LIMA1, PPP1R9A, GCNT3, HMCN2, ALG13, PPIE, ZNF641, TSC22D3, ATP11B, SLC5A9, CDCA8, GPD2, ACOT4, AKR7A2, CBX4,
TPM1, LTBP3, CFL1, ITGB7, SLC71A1, TRAF1, SERPINB6, TP53, ARMC7, PFN1, TAOK3, ACSL5, CNN1, UBQLN4, ZFR, GALNT12, CORO7-PAM16, RAET1E, RNASE2, SERPINB8, AKR1B10, HNRNPA3, PRPF40B, TPK1, TM4SF20,
ST13, MTAP, TUBA1B, TMEM139, DHX35, DHRS3, MTMR8, VPS16, H3C7, ACD, PTPRB, AQP8, VIPR1, DHRS4L2, GTF2IRD2B, BOD1L1, PTGER3, FGL2, AHSG, ACOT7, CUX1, DEFB1, TEFM, TMEM107, FAM3A,
SLC6A7, HAUS6, MEP1B, ERF, LAMTOR5, RNF19B, DNTTIP2, SULT1C2, CDK5RAP3, CRIP1, CRISP3, WDR48, AOC1, AADAC, COQ8A, MGA, CTSO, TBC1D9B, CALB2, H3C8, LMNB1, REXO1, EIF3D, NFIB, CD300LF,
MICAL2, DOK4, UBLCP1, TENT4B, GIPR, SLC5A10, TRAF3IP2, SNRNP25, PSMA2, TGM1, DPYSL5, RBP2, SNX2, PPM1B, NAA16, FAM234A, BMP4, KIF20B, RHOF, PODNL1, RPS6KA1, TBC1D2B, PLIN3, LYRM1, ACADSB,
GIPC2, CPS1, ITM2C, SMCO4, PSG3, ACAD11, ERP29, CYP2C18, CARD14, DRC3, DPY19L4, DDX19B, TPD52, PRKCZ, PHF10, RASSF9, USP38, C8G, IER2, WFDC2, UGT1A8, SVEP1, UGT3A1, KLHL15, RAD17,
ICA1, A4GNT, ETV7, NSUN3, SMYD3, PARK7, DHX58, CCL11, SPRING1, MOGAT2, EMB, NAGPA, ZZZ3, NDE1, EPN3, RPL18, PGLS, TNS2, POU2F3, DST, SLC2A5, NRBF2, ADAT2, SYNGR2, GPRC5A,
SYBU, CNRIP1, SLC34A2, ESAM, TMEM163, TIMM50, OLFM4, GNPNAT1, HNRNPK, TOR3A, MFSD6, FGFR1, RRP7A, RPS6, POT1, PPHLN1, FLAD1, PRDX1, PLEKHA5, KMT5B, MUC6, CTSB, RSAD1, DUSP6, GPX3,
PAQR5, BMERB1, DEFA5, DPP9, MS4A12, PDE10A, LTB, FOXI1, L3MBTL2, GDPD2, AP3S2, USP48, RNF166, NECAP2, PDIA3, VDAC1, UVSSA, TMPRSS11B, ANKMY2, H2AC15, FPGT, ZCCHC7, HSD3B2, DPYSL3, GGT6,
RAC1, TNFRSF21, CBLB, ALDH18A1, UFM1, ACTL6B, STK16, MAP2, CCT5, C11orf52, GLUL, CIDEC, DDX24, AP1M2, UBAP1, MAPKAPK3, HMBOX1, C1R, RNF121, CWH43, PCNP, MUC20, MFSD1, HSPA9, ARHGAP32,
CRNN, METTL25, B4GALT4, SEMA4A, PRDX2, HMGB1, AKAP1, HOOK3, MSMO1, PUS7L, NR2C1, SLC12A8, STX12, MYO9B, RGS14, SEMA4D, SIAH1, ACTA2, ASB13, NR1I3, MRPL34, PAFAH1B1, ZNF573, SPMIP4, INTS12,
H3C4, ZNF248, AMIGO2, ACADM, SLC25A34, RP1L1, ZWINT, ME3, SMARCD2, ZNF513, GDPD3, TP53I3, YWHAZ, HSPA5, ZNF816, ALPG, GJB2, TXNDC15, NCKAP1L, TRIP10, RRP1, NKAP, MUC3A, RBP5, KIAA1549,
AOX1, ANGPT2, C16orf89, METTL18, SLC7A2, MRPL38, MUC13, PDCD7, BTNL9, CTNNA1, TMEM39B, PIMREG, EEF2, CKMT1A, GNE, LSG1, AQP10, ILK, ETV4, SLC28A3, FILIP1, PPP2R5D, ANXA10, PSKH1, SCN5A,
COLGALT2, HSPA8, MRPS11, FA2H, MUC4, ARB2A, PLSCR4, ALDH2, RBM15B, MICALL2, FBXL5, CTBP2, LIME1, PTPN3, CALM1, RPL28, FHIP1B, SLC35F2, CCT2, CLDN8, ZDHHC3, NRXN3, LARP1B, STEAP4, HTR3A,
ADCY10, CHD8, GIMAP6, UQCRC1, SLTM, H3C11, ZNF280D, ACKR5, CAAP1, PSMA1, GSKIP, CCT3, SGK2, NOXO1, ADH7, ATP6V1E1, GREM2, ANKRD36C, DPYS, MANF, GEMIN6, POU2AF1, SULT1A1, PGPEP1, RPL39,
SUMF2, LSAMP, PAQR7, AZGP1, CLCN3, IGFBP4, TMEM61, KRT24, SEC11A, CAPN13, EIF3L, CYB5R1, FAAH2, CISH, CKMT1B, RAB17, SUPT3H, ARL6IP6, PLBD1, TMEM68, ST8SIA1, ALDH3A1, LGALS9, CES1, DNAJC10,
UBE2S, HACD3, ACO2, TSPAN33, PRDX3, BTNL3, PLSCR1, TSPAN13, WFDC1, BANK1, KCTD5, GTF2H2C, RNF32, ASPHD1, ILF3, POGZ, TRIM16L, CORO7, MRPL35, SLC35B3, IL15, NAALADL2, UBE2D2, SPINT1, MFSD11,
CALM3, NXPE2, ANKRD50, CBLIF, PROM1, HOXB6, ZRSR2P1, PAG1, PHYKPL, USP22, ELAVL1, OSBPL2, DAO, NUDT13, ARID1A, PCNX1, LRRFIP2, FOS, PSMB6, GRHPR, GATD1, SLC22A12, RPS10, CEP76, XRN2,
HDX, NSUN4, PPP1R26, PRR5, H2BC12, ZDHHC2, TMEM184A, EDC4, CLEC18A, NDUFS3, RPL15, CDC20, VPS26A, TCP1, TSKU, GCHFR, TMEM200A, TMEM161A, C1QTNF1, RETSAT, BEST2, SLC9A8, PGK1, GUCA2B, SLC9A4,
DISP1, BRAF, SMAP1, ECHDC3, IL22RA1, KLRK1, PAMR1, WSB1, PSMB10, ARHGDIA, RPSA, ACVR2A, CES2, HNRNPH3, ABCC10, LSP1, KRT78, PAX4, SDHA, CBX1, FRMD8, YRDC, NLGN1, SLC39A9, CASZ1,
ABT1, USP47, ARHGAP29, APIP, CCT7, MUC21, PMF1, RPL24, MORF4L1, SYNCRIP, PPP1R37, TNFAIP8, MYO5B, MMP13, TMOD3, DSTN, GAL3ST2, CFAP410, CYP4F11, FKBPL, H3C3, ORMDL3, POPDC2, ACOX1, TRIM8,
RECQL5, RPL27A, ZNF394, BTG1, TRIOBP, LPP, CHCHD2, RAB22A, SEPTIN1, PNPLA6, SLC44A3, CLTC, PARP8, DAP3, VTA1, MAGI3, SULF2, FMO1, YY1AP1, DCHS2, PPP1R12A, NUP160, CYP4F2, PRICKLE4, CSDC2,
DNA2, CXXC1, ARL15, CD109, AASDH, SNRPF, PLK1, RPL35A, CA9, VIL1, STC1, PSMB2, HEATR6, ELMO3, MTERF4, PKNOX2, P4HTM, BCS1L, ZNF830, RNASE3, GUCA2A, NXPE1, PPP1R1B, BIN2, CARMIL1,
PARVB, FKTN, SETDB2, STN1, BKGD, FBXL12, SMAGP, EIF4A3, PEX11A, FHL1, PDE9A, PRDX4, MUC17, CIAO3, YIPF4, ANKRD13C, FAM76A, GLDN, NDRG2, TRABD2A, MREG, RPLP0, THEMIS, CLIC5, PHB1,
POLR1A, PTCD3, TMPRSS11A, AEN, RSL1D1, ARHGEF19, ATP2C2, GLUD1, OSMR, TMC7, MAPKAP1, CDC42, GSN, SQLE, ABCE1, KLKB1, TMEM185B, LIF, FAM3C, COQ6, SENP1, CYP27A1, RNH1, PCGF2, DDX20,
TTC38, SLC19A2, ZNF22, CNPY3, SLC16A1, BACE2, ERBB3, H2AC16, CCDC80, PGA4, SEPTIN11, AP3B1, SNX33, CAB39, CCSAP, REG3A, IAH1, SELENBP1, PSME3IP1, PPM1A, NARS1, PTPRJ, GANAB, LUM, XPNPEP2,
SOD3, GSTM1, SLITRK6, ADGRG5, ADAMDEC1, ETFA, ZCCHC10, ALDOC, RETNLB, CES3, CHCHD4, FOXF1, PRDX6, IRF2BP1, CALR, CFAP45, FAM131A, RPS21, SLC66A3, CLIC6, KDELR3, HSP90AB1, PRPS1, GALR1, RPL37,
RORC, TIPE2, ANG, OLFML3, HDHD3, CCDC92, EI24
